Organism: Saccharomyces cerevisiae
Source: TFLink, small- and large-scale evidence

Targets (83):
ACF2 AGA2 AIM19 AIM4 ARG1 ARO9 ASF1 ATP18 ATR1 BBP1 CAR2 CDA1 COX7 COX8 CPA1 CRP1 CTK3 CWP1 CWP2 CYC1 DAL1 FET4 FMP48 FRE7 GAT2
GCG1 GEP3 GRS2 HIR2 HOS4 HSP12 HUG1 ICY1 ILV5 IRC13 IRC7 IZH3 JAC1 JEN1 KIN1 LDS2 LYS20 LYS21 MCH4 MNN1 MSE1 MSN4 MSS1 NRG1 OAC1
PFS2 PHM6 PHM7 PHO5 POC4 POG1 POR1 PPT2 PTR2 QCR9 RAD23 REE1 RHO5 RPN10 RPT1 RRT8 SCS22 SCT1 SET6 SMB1 SNF3 SPL2 STU1 SWI1 TFA1
TFS1 TIP1 TIP20 TIR4 TMT1 TPO4 TRM44 YGP1

Transcription factor: TBS1 (Tbs1p)
